# NONHSAG026116

Organism: Homo sapiens
Source: miEAA, NPInter mature

microRNAs (3):
- hsa-miR-3184-3p
- hsa-miR-324-3p
- hsa-miR-423-5p
